Gene list: Regulation Of Actin Dynamics For Phagocytic Cup Formation R-HSA-2029482
Species: Homo sapiens
Database: Enrichr library Reactome 2022
Set type: genes taking part in a curated pathway
Resource: https://reactome.org/download-data

Genes (62):
- ABI1 (abl interactor 1)
- ABI2 (abl interactor 2)
- ABL1 (ABL proto-oncogene 1, non-receptor tyrosine kinase)
- ACTG1 (actin gamma 1)
- ACTR2 (actin related protein 2)
- ACTR3 (actin related protein 3)
- ARPC1A (actin related protein 2/3 complex subunit 1A)
- ARPC1B (actin related protein 2/3 complex subunit 1B)
- ARPC2 (actin related protein 2/3 complex subunit 2)
- ARPC3 (actin related protein 2/3 complex subunit 3)
- ARPC4-TTLL3 (ARPC4-TTLL3 readthrough)
- ARPC5 (actin related protein 2/3 complex subunit 5)
- BAIAP2 (BAR/IMD domain containing adaptor protein 2)
- BRK1 (BRICK1 subunit of SCAR/WAVE actin nucleating complex)
- BTK (Bruton tyrosine kinase)
- CD247 (CD247 molecule)
- CDC42 (cell division cycle 42)
- CRK (CRK proto-oncogene, adaptor protein)
- CYFIP1 (cytoplasmic FMR1 interacting protein 1)
- CYFIP2 (cytoplasmic FMR1 interacting protein 2)
- DOCK1 (dedicator of cytokinesis 1)
- ELMO1 (engulfment and cell motility 1)
- ELMO2 (engulfment and cell motility 2)
- FCGR1A (Fc gamma receptor Ia)
- FCGR2A (Fc gamma receptor IIa)
- GRB2 (growth factor receptor bound protein 2)
- HSP90AA1 (heat shock protein 90 alpha family class A member 1)
- HSP90AB1 (heat shock protein 90 alpha family class B member 1)
- IGLL5 (immunoglobulin lambda like polypeptide 5)
- LIMK1 (LIM domain kinase 1)
- LOC124905743 (low affinity immunoglobulin gamma Fc region receptor III-B)
- MAPK1 (mitogen-activated protein kinase 1)
- MAPK3 (mitogen-activated protein kinase 3)
- MYH2 (myosin heavy chain 2)
- MYH9 (myosin heavy chain 9)
- MYO10 (myosin X)
- MYO1E (myosin IE)
- MYO5A (myosin VA)
- MYO9B (myosin IXB)
- NCK1 (NCK adaptor protein 1)
- NCKAP1 (NCK associated protein 1)
- NCKAP1L (NCK associated protein 1 like)
- NCKIPSD (NCK interacting protein with SH3 domain)
- NF2 (NF2, moesin-ezrin-radixin like (MERLIN) tumor suppressor)
- PKN1 (protein kinase N1)
- POTEF (POTE ankyrin domain family member F)
- PTK2 (protein tyrosine kinase 2)
- RNASE1 (ribonuclease A family member 1, pancreatic)
- SYK (spleen associated tyrosine kinase)
- TARP (TCR gamma alternate reading frame protein)
- VAV1 (vav guanine nucleotide exchange factor 1)
- VAV2 (vav guanine nucleotide exchange factor 2)
- VAV3 (vav guanine nucleotide exchange factor 3)
- VPS72 (vacuolar protein sorting 72 homolog)
- WAS (WASP actin nucleation promoting factor)
- WASF1 (WASP family member 1)
- WASF2 (WASP family member 2)
- WASF3 (WASP family member 3)
- WASL (WASP like actin nucleation promoting factor)
- WIPF1 (WAS/WASL interacting protein family member 1)
- WIPF2 (WAS/WASL interacting protein family member 2)
- WIPF3 (WAS/WASL interacting protein family member 3)
